Organism: Homo sapiens
Source: miEAA, NPInter precursor

microRNAs (1):
- hsa-mir-206

microRNA set: LRRC37B
